Set: TG(22:1(13Z)/18:1(11Z)/22:5(4Z,7Z,10Z,13Z,16Z))
Species: Homo sapiens
Database: Harmonizome dataset HMDB Metabolites of Enzymes
Link: http://www.hmdb.ca/metabolites/HMDB51570
Set type: metabolite
Association: protein-metabolite associations by manual literature curation
Measurement: association by literature curation

Genes (34):
CD36, PNPLA4, MOGAT2, PLB1, MTTP, APOC3, APOA4, PNLIPRP1, MOGAT1, CES1, PNLIP, CPT2, MOGAT3, DGAT2, LIPG, LIPA, LIPF, CPT1A, P4HB, APOB, MGLL, CEL, APOE, PNPLA3, DGAT1,
LIPC, CETP, APOA1, APOA5, SLC27A1, PNLIPRP2, LIPE, CPT1B, LPL
